Organism: Homo sapiens
Source: Harmonizome dataset GeneSigDB Published Gene Signatures
Set type: PubMedID
Association: gene-PubMedID associations by PubMedID of publication reporting gene signature
Measurement: association by data aggregation

Genes (1755):
FOXP4, CREB3L1, ZNF250, INSM1, YBX2, TFDP2, MID2, MBD4, BNC2, PROX1, NFIB, TMEM175, ZNF19, REPIN1, MED15, ZNF160, PML, MED6, PITX1, SATB2, KLHL14, BCL6B, ZNF8, ZFP42, KLHL28,
IRF3, GLI1, RFPL3, SIM1, NR2F1, PPARGC1A, THRAP3, PBX1, ZNF786, SP100, BRF1, ZNF114, SAP18, ZNF25, CEBPZ, CASZ1, NEUROG3, POU4F2, ZPR1, ZNF175, HMGB1, PPARA, HOXA1, ZNF146, SOX9,
MEOX2, ZNF778, ZSCAN25, ZNF229, EHF, ZNF610, ZNF41, SOX7, ZNF559, TAF1, RNF4, SCMH1, ATF4, ZNF224, RBBP5, ZNF165, ZNF540, TSC22D1, ASCL3, EVX2, NKX2-1, ZNF764, BTAF1, ZNF460, PRDM7,
OTUD7B, CITED1, TRIM21, UTF1, RUNX3, PLAG1, TRPS1, MYBL2, TBXT, HNF1B, ZNF414, SMARCC2, ZNF333, KLF5, SCML1, ZNF777, RFX1, MEF2D, YAF2, TBX1, MEF2C, HEY2, RORB, EYA1, TBX19,
ZNF366, ZNF347, NR2E3, MSC, FOXJ1, TRIM24, ZNF480, DRAP1, ZNF423, ERCC6, CHD4, GRHL1, ZBTB11, HIF1A, SOX21, ZNF593, SMAD1, GATA3, SIAH1, AHR, IKZF1, ZNF516, GSX1, EGR2, HOXD3,
PRDM5, ZNF100, NCOR2, TRIM29, BAZ1A, CNOT3, RNF112, PITX3, ZNF426, USF2, ZNF23, MED12, NR0B1, ATF6, ZNF491, STAT3, KLF9, WDR45B, RARA, HMGXB3, ILF3, ZNF446, SCML4, TFDP1, ATOH7,
ZNF574, GTF2A1L, YBX3, FOXJ3, ARNT2, IER2, E2F6, MEIS2, HES1, SMARCA4, ZNF768, ZNF703, ZNF235, ZFP1, ZNF445, NHLH1, OVOL2, PER1, RFX5, MXD4, ZNF554, TRIM3, ZKSCAN7, ZNF202, ZNF430,
MAZ, ZNF669, BATF3, ZNF135, ZNF282, KLHL8, ZBTB33, YY1, CBX8, CSRP3, HES4, ERCC2, MNT, SUPT3H, DUX4L2, HOXD12, PACS2, SPIB, ZNF257, HOXA10, ZNF681, TRIM33, MYT1L, CHD5, BRD7,
TFB2M, NACC2, CNPY3, FOXN1, ZNF573, ZNF726, PHF21A, NRL, ATF1, NFE2L1, ZHX1, SERTAD1, RASSF7, HOXA2, ZNF582, ZNF639, TULP1, NEUROD1, OVOL1, PTF1A, TRIM49, TULP3, BAZ2B, HSF1, TRIM48,
FOXM1, SOX2, ZNF691, MEF2A, NANOG, ZNF154, ZNF3, SMARCA5, FLI1, MAF, HIVEP2, ACVR2A, TAF1C, ZNF124, INSM2, TP73, FOXQ1, NFATC2, EBF4, HOXD10, TWIST1, SMAD2, ZMYM6, PER3, PSMC5,
MYC, GTF3A, ZNF410, ZNF138, SAMD4B, IRX1, EGR4, TBX2, HMGB2, ZEB1, ERCC3, PSMC2, CCDC88B, TAL1, LRRC14, ZBTB7A, ZNF93, E2F1, ZNF22, ZMYM3, LMX1B, AFF3, ZNF208, NSD2, NR2E1,
ERG, GATA2, KAT7, CIRSR, BATF, LAS1L, TFE3, CDX4, TP53I13, TAF2, TRIM15, TFB1M, EOMES, CHD6, FOXK2, TLX3, ZNF407, TAF11, EYA4, E4F1, ZFP91, ZNF713, NFAT5, EGR1, MLX,
GTF2IRD2, ZNF90, OSR2, ZFP36, TRIM16, GZF1, ALYREF, ZNF493, NKX2-8, ELF3, TCF15, ATOH1, ZNF134, ZNF670, EBF2, TRIM41, MTF1, EMX1, NR1I3, ZXDC, RORC, PAX9, ZBTB47, NR3C2, GFI1B,
TRIM40, SNAPC4, ZBTB6, ZNF577, MGA, SNAI2, ZNF671, SCAND1, EGLN1, ZFX, ZNF79, NR5A1, TCF7, KLHL4, CIITA, KLHL1, NCALD, ZNF467, PRR7, CITED2, STAT5A, SIX1, THRA, TEF, ZNF770,
MLLT1, KAT6B, RFX3, HNF4G, TCFL5, BPTF, PRDM1, CCT4, HSF4, NR4A1, SMARCC1, ZNF221, ZNF275, TCF7L2, ZNF141, SNAPC3, CROCC, MAFF, KLF8, ZNF549, PHRF1, HOXC12, ZNF71, TRIM47, SCRT1,
CBX5, ECD, PFDN5, ZNF490, TP53, E2F5, ZNF746, ZNF569, FOXL2, DCP1A, TMEM260, GLI4, ZNF324, HOXB6, ZNF436, ZNF394, TRIM50, SAP30, GTF2A1, SOX18, ZFP62, LZTS1, SIX5, ZFP82, MED14,
RNF14, TAF13, TFAP2A, ZNF300, VAX2, PRDM9, KDM4B, ZNF329, LTN1, COPS5, ZNF800, TTLL5, METTL3, SOX10, CDR2, NKX2-4, ZEB2, SETD1A, KLF2, TBR1, MLLT10, ATP2B3, RUNX1, IRF9, TAF1B,
HOXB4, FOXP1, SP3, ZNF611, ST18, ENC1, OLIG3, BARX2, CBX2, GATA6, MXI1, LMO3, SPIC, FOXO4, IRX3, NFIC, CEBPA, ZNF766, POU3F4, RBL1, THRB, AHRR, BAZ1B, HMX2, MSX2,
ZIC1, NFIL3, FOXA2, NPAS3, ZMYM5, TP53BP2, ZNF658, ZNF589, ZFAT, LDOC1, BRDT, GBX2, DENND4A, BLZF1, ZNF44, KLHL42, ZNF251, GABPA, SIAH2, LHX3, ZBTB24, ZNF83, HOXB1, GRHL2, TBX3,
ZNF80, NRIP1, SPI1, CHD1L, BMI1, UBP1, EP400, MLLT3, MNDA, ZBTB48, TEAD2, ZNF335, CFAP20, MED27, ZNF585B, ZNF652, ETV3, UBR4, ZNF534, ZNF75D, RHOXF1, PDLIM5, SUPT20H, HES2, MAPK8IP1,
TCERG1, ZNF528, RCOR3, ZNF266, ASCL1, KLF16, BTBD6, BHLHE41, KAT2B, AR, PSIP1, ZNF526, EED, SOX13, MYCLP1, FOXL1, ELF5, ZNF584, DMRTC2, MIER1, TRIM69, FOXI1, JUNB, SSX2B, TRIM5,
RYBP, MYCN, ESRRA, PBX4, ZNF281, HEXIM1, ZNF621, LHX9, ZNF623, NFATC1, NRF1, HDAC8, TAF6L, CUX2, MTF2, DMBX1, HSFY2, RNF24, ZFR, TCF21, CIAO1, ZNF276, CREB3L2, MYCL, ENTREP3,
ZNF85, MEFV, UHRF2, NFYB, ZNF558, SSX1, TRIM4, ZNF185, BLOC1S1, MTA2, MYF6, LYL1, HES7, HOXC10, ZNF630, ERF, ZNF677, KLHL3, RNF41, TRIM22, HMX3, JADE3, GBX1, HOXC9, XBP1,
DMRT1, NEUROG1, TLX1, PLAGL2, SUPT4H1, TRIM62, ZNF215, NR2F6, ZNF599, SRA1, ZNF285, ZNF646, LHX8, KRABD3, MITF, HLX, HOXA13, PRDM2, HLF, SOX5, ZNF513, HOXA7, ZNF547, AEBP2, KEAP1,
TRIM56, RNF8, FOXP2, ZNF695, VSX1, CREBL2, VGLL1, IRX6, KLF6, FOXN2, PRDM6, TRIP4, ALX3, ZBTB2, FHL2, ZNF665, AFDN, HOXD1, ZNF552, PAWR, GFI1, ZFY, IRX5, RBPJL, SP7,
E2F4, OLIG2, STAT4, ATMIN, AFF4, SSX6P, EME2, IRF1, ID4, ZFPM2, NKX6-1, MYRF, SCML2, KDM5D, PPARG, ULK2, ZHX3, BARHL2, ZNF875, SF1, BRD2, KLHL41, TONSL, TULP4, ESR2,
SOX6, ZNF92, ZSCAN10, CNOT4, AATF, ZNF354A, MXD3, BTBD2, ZNF784, FOXJ2, GREB1, TCF7L1, POU2F2, NPAS1, POU3F2, SUPT6H, ELK1, NHLH2, TCEAL9, NR0B2, CSRP1, TRIM39, TAF9, NFX1, ZNF486,
LHX4, ETV2, HOXD4, HDAC1, NFIX, TSC22D2, TMEM259, HOXA9, TBX5, PHC1, ZNF334, VENTX, RAX, ZNF564, TRERF1, TRIM68, ZNF561, TSC22D4, HAND1, SUB1, RING1, TECPR1, CREG1, ZNF771, NKX6-3,
TAF15, SMAD7, KDM5A, ZNF169, TCF19, ZFPL1, TRIM26, SOX1, CEBPD, GTF2IRD1, SIX4, ZNF827, ZNF503, ESX1, RXRB, CDK5, TADA2A, TRIM10, ZNF514, CRIP2, CASK, ZNF524, GTF2B, E2F2, ZBTB25,
LMO4, NR2C2, ZNF560, MYF5, ARID5A, PAX8, SOX30, PTTG1IP, ASH2L, VEZF1, ZNF132, NR2F2, MEOX1, NR1D1, ZNF174, MIR9-1HG, ZBTB21, ZBTB49, CEBPE, BTBD3, ZNF354C, KLF14, ZBTB14, MSX1, MLLT6,
HDAC2, ZNF444, CHD3, SALL2, ZNRF1, POU5F1, CELF3, ZFAND3, ALX4, ANP32A, CSRP2, HSF2, HMG20B, PHF11, ZNF277, PIAS4, ZNF684, KLF11, GCM2, BRD1, ZNF18, JADE2, RIN3, ZFP37, HOXC6,
FOXB1, REL, ZNF35, WT1, HOXB3, ZNF225, BMAL1, DLX5, SOX4, ZMYND8, ZNF189, EN2, DMRT3, ZBTB7B, MAMLD1, NR1D2, ZFP64, TBX21, STAT6, SUPT5H, TRIM65, VAX1, OTX1, ZNF184, ZNF696,
CBX1, NR4A3, PCGF2, NMI, SNAPC5, JUND, LBX1, MYOG, KDM3A, CDK8, PRRX2, ZSCAN4, IKZF5, ZNF664, TAF3, ZNF254, ZNF43, EP300, TAF4B, BARX1, REV3L, ZNF473, HOXD8, VDR, RIMS3,
ARNT, TBP, ILF2, ZNF12, E2F3, GABPB1, KLF13, RORA, ZNF362, LSR, ZBTB32, CAPN15, ZBTB37, SNW1, ZFP3, RBAK, CLOCK, ZNF461, PAX5, NFATC4, SETD1B, IRF8, BACH2, TSC22D3, RB1,
CREM, SETDB1, C22orf31, TAF1A, ZHX2, USE1, DLX3, NR1H4, ZNF544, ZNF672, RNF144A, NCOA4, ZBTB4, KLHL12, NFATC3, HES6, EGLN2, ZSCAN5A, ZNF287, CIZ1, LHX2, SATB1, TAF5, ARID5B, ATF5,
NKX3-2, BNC1, PITX2, DYNC2I1, ZNF688, MZF1, MYB, KLF1, RLIM, CREB3, PRDM13, SIN3B, ZBTB26, SPDEF, TLX2, MORF4, DACH1, ZSCAN16, ZNF641, NFKBIB, ZFP69B, ZNF675, ARID1A, MORF4L2, BCL3,
GTF2F1, ZBTB44, DPF1, EYA3, ZNF20, TULP2, ZNF17, MED7, MIS18BP1, HOXA5, BMAL2, HHEX, TSHZ1, JADE1, ZNF416, MED17, ZNF337, RAX2, GRHL3, SAFB, SSX9P, KMT2A, ZNF212, ZNF408, ZNF566,
ZFHX2, DPF3, ZNF583, MED24, SMAD3, ALX1, TRIM52, GTF2E1, TFCP2, ZNF440, NCOA3, TRIP6, HNF1A, TAF5L, ZBTB10, GSX2, ZNF32, KLF12, SALL3, ABT1, ZNF358, TTLL4, ZNF521, MNX1, ZNF180,
OPTN, FOXF2, SLC33A2, TAF6, POU2F1, INTS4, ZNF157, TRIP11, ZNF687, CDH6, RFX2, ATRX, TCF12, EZH1, MED26, ZNF396, RNF2, CNBP, EVX1, PRDM10, ESR1, SSX3, ENO1, KLHL6, FOXF1,
ZNF629, CDK7, ARIH2, HOXC5, HSFX1, TGIF1, SMAD9, MESP1, GTF2I, ZBTB20, CHMP3, SUV39H1, DLX1, NKX3-1, ZNF341, TRMT1, ZNF232, NFE2L2, PROP1, NCOA6, EYA2, WIZ, ZNHIT6, ZNF808, ZNF81,
ZNF117, RBPJ, ZNF75A, HDAC4, CBX7, ZNF382, FOXD1, ZNF383, EMX2, NCOA1, ZNF302, MLXIP, TFAP2C, GATA1, COPS2, SMARCAD1, ZNF239, JMJD4, HIF3A, MED21, ZYX, SPEN, HMGN2, ZNF211, PRDM11,
CAND1, ZNF148, PAX7, ZNF627, DIDO1, TMEM121B, GTF2H4, CDR2L, MIER3, KLF10, GTF2A2, FOXG1, MFSD12, ZNF331, TRIM6, KLF4, KDM3B, SMARCA2, DBP, TAF10, FOXE1, ID2, CHD1, CTCFL, HIRA,
LDB1, ID1, ESRRB, ADPGK, ZNF350, PREB, PPARD, MEIS3, ZIM2, FOXA3, ZNF142, SMAD6, ZNF106, PRRX1, LHX5, KDM4D, ATF6B, HEYL, FEV, SNAPC1, PAXIP1, SOX12, NFYC, NEUROD4, HIC2,
SART3, BANP, TNRC18, MXD1, FEM1A, BRD4, GCM1, DEAF1, ZNF197, TFCP2L1, MAFK, ZNF420, BCLAF1, ZNF431, NFE2L3, SOX8, HOXA3, TRIM31, KMT5B, FOXO3, KLHL21, ZNF536, ATF7, SRF, ATN1,
PRDM4, ARID1B, NFIA, ZNF862, NKX1-1, CEBPB, TADA3, KDM4C, FOXP3, ZNF200, CRX, SLC2A4RG, OTX2, ZNF91, CEBPG, TRIM38, ZNF562, MANSC1, ZMYM4, KCNIP1, ZNF823, BARHL1, ZBTB18, NKX6-2, FEZF2,
TAF12, FOSL1, ZBTB45, ZNF76, ZNF48, LHX1, TSHZ3, ZNF555, BHLHE40, MYOD1, EBF1, POU6F1, ZBTB22, SOX15, LZTR1, PAX1, HMGA2, CREB3L4, ZNF653, ZNF318, STAT5B, LMO1, ZNF485, OTP, JDP2,
NKX2-3, DMRTB1, MORF4L1, NR4A2, ZIC4, CNOT8, ZFAND6, FOXO1, DMRTA2, ZNF585A, HOXA4, DMTF1, NR1I2, MYBBP1A, SSRP1, HIVEP3, SCAND3, AFF1, RNF115, HOXC13, TRIM25, ZNF852, MAX, CUX1, ZFAND5,
ZKSCAN3, ZSCAN29, BRPF1, ZIC5, PRDM12, KLHL40, LIN28A, NKRF, JARID2, TBX18, ZNF510, MIXL1, ELF2, IRF7, ZNF606, ATOH8, RUFY3, TFEB, SMAD4, KDM5C, ZNF497, ZSCAN32, MPRIP, IRF5, ZNF226,
PRDM14, HESX1, BRD3, ZNF568, FOXC2, ZNF57, GATA5, IKZF4, ZNF596, PIAS2, LIMA1, CBX3, ZNF217, TRIM34, REST, MYT1, ZNF397, NR2C1, KCNIP3, SSX4B, HOXB8, GATA4, SMARCAL1, KCNIP2, TRIM8,
PMF1, ZNF683, MECP2, ZNF615, MBNL2, HOXB13, BRD9, ZNF263, ZIM3, SNAI3, ZKSCAN4, JMJD1C, HMG20A, ZFP2, NR1H2, ZNF548, HOXB7, ZNF253, IRF6, ZBTB35, MESP2, ZNF449, SMYD5, TFAP4, TRIM35,
NUFIP2, TBL1Y, ZNF7, ZNF33A, HOXB9, ZNF182, ETS2, TNRC6A, RREB1, FOXA1, ZDHHC17, EN1, UBTF, ZNF177, TBX15, MID1, DPF2, FOXD2, ZNF16, ZNF143, ZNF443, HOXD13, ZNF256, GTF3C2, JUN,
CBFA2T2, RELA, FOXC1, ZAR1, ZNF384, HIC1, ZNF230, LARP1, ZNF433, HIVEP1, PIAS1, ZNF136, TRIM58, ZMYND11, PHOX2B, EGR3, ZNF28, TRIM66, HNF4A, NR6A1, TRIM13, MYBL1, KLHL36, ZRANB2, RNF141,
TEAD3, YBX1, FOSL2, CBX4, HOXC4, GLIS1, ZNF614, ASH1L, TCEAL1, KIAA0040, ZNF140, ARX, ZFHX3, ZNF74, ZNF222, TP63, RGCC, TFAM, FOSB, HLTF, TGFB1I1, PBX2, AKAP17A, ELF4, NACC1,
DLX4, ZNF45, RFXANK, PAX2, IGHMBP2, BHLHE22, HES5, NCOA2, HCFC2, ZNF236, NKX2-5, ZFP30, ZNF195, TRIM17, SIM2, HSF2BP, PRDM16, RELB, DR1, ZFP28, SOX11, TBX4, ZXDA, ZSCAN9, KDM4A,
KDM5B, TBX10, KCNIP4, CBFA2T3, ZNF343, KLF7, POU2AF1, ZNF417, IRX2, LMX1A, USF1, IRX4, ZNF556, ZNF682, POU3F1, FOXD3, HOXB5, ZNF496, RCVRN, SSX8P, FOXS1, ARID3A, MED1, ZSCAN20, RERE,
ZNF267, CREB3L3, ZNF502, TMF1, DMRTC1, KLHL5, ZNF575, ZNF711, ATG4B, ZNF37A, SETD4, MYNN, ZNF304, NAB2, GTF2H3, GTF3C3, ZNF33B, ZNF532, NR3C1, GTF3C4, MICALL1, ZNF322, SAP30BP, DLX6, ZNF831,
RNF135, MNAT1, LMO7, NAB1, TICRR, BTBD1, ZNF264, NFE2, IRF2, POU6F2, ATXN2, ATF7IP, RBBP9, RNF13, ETV4, ZNF10, ZDHHC1, KLHL25, NEUROD6, FUBP1, KLF3, MAFB, ZNF708, YEATS4, TRIM72,
MAFG, ZNF519, HOXC11, TBX6, TBC1D10B, POU4F3, GLI3, RNF113B, RUNX2, ETS1, ARC, ZNF649, MYCBP, HOPX, TRIOBP, NCOR1, MECOM, ELK3, PGR, IRF4, FOXH1, SOX3, RCOR1, AFF2, ZNF626,
ZNF296, KLHL13, PRICKLE3, NFKBIL1, ZBTB17, SCRT2, KAT5, CREB1, TRIP10, TEAD4, BTF3, SP1, ZSCAN18, STAT1, PAX3, HOXA11, FHL5, HMGA1, ZBTB39, ZBTB40, SIX2, AIRE, ZIC2, TFEC, AMOT,
ZNF765, FUBP3, ARID3B, TBPL1, ZNF692, ZNF214, GTF2E2, ETV7, RXRG, ZNF14, ZNF597, ZBTB43, TFAP2D, ATF2, AKAP9, GTF3C5, PURA, ZNF701, TFAP2B, ZNF576, ZNF317, HMX1, TOX, EZH2, SMAD5,
ZNF613, ZXDB, PLRG1, ZKSCAN5, ATF3, ZNF419, SREBF2, FHL1, ELK4, ELF1, SERTAD2, ISL2, ZNF773, VPS72, BCL6, ZNF274, PATZ1, ZBTB1, MED16, SRY, NEUROD2, ZNF319, SOX17, IKZF2, GTF2F2,
DLX2, MTA1, PCGF3, FOXE3, ZNF581, FOXN4, IFT172, TCF3, RBL2, TAF7, KAT2A, ONECUT1, RRN3, FIZ1, POU2F3, TBX20, BAZ2A, POU4F1, NFKB1, MBD1, NEUROG2, ZNF30, ASCL2, C19orf25, CDX2,
PRDM15, ERMP1, SREBF1, CIC, CREBBP, ZNF791, ZNF155, ZFPM1, ZBTB46, ZFP36L2, TRIM28, L3MBTL3, ZSCAN26, KMT2C, ZKSCAN8, PKNOX1, ZNF213, ZNF785, ZNF483, RNF113A, BRPF3, PHTF1, ZNF2, SLC25A40, POU3F3,
ERGIC2, HOXD9, BCL11A, SND1, NCS1, CHD2, CREB5, TRIM9, ZNF207, CAPNS2, PDX1, SMARCB1, ZNF415, MSRB2, SIX6, IKZF3, NFKBIE, ZFHX4, PLAGL1, ZNF706, ZBTB16, KRABD4, ZSCAN31, LITAF, ZNF205,
ARFGAP2, MLXIPL, PAX6, ZSCAN21, GLI2, RLF, ONECUT2, RNF114, KLF15, TRIM14, GTF3C1, POU1F1, ZNF689, FOS, ETV5, ZNF233, NFRKB, PRDM8, ID3, ZKSCAN1, BACH1, ISL1, EPAS1, ZNF77, BAGE2,
ETV1, LHX6, SP4, OSR1, NR1H3, NFKB2, ZIC3, TBX22, TAF4, CORO1A, ZSCAN2, ZNF567, BORCS8-MEF2B, KBTBD7, HPCA, ZNF432, GTF2H2, CREBZF, KAT6A, ZNF592, SHOX2, ZNF223, TRIM27, TRIP13, ZNF655,
ARHGAP35, CDX1, CTNNB1, RFX4, SSX7, NFKBIA, RTRAF, ZNF133, DDIT3, TUB, FOXN3, SOX14, ETV6, NR5A2, CTCF, SP2, TAL2, BCL11B, ZNF107, HOXA6, IVNS1ABP, DMRT2, SNAPC2, HOXC8, NKX2-2,
ZNF395, SALL4, HR, SCAND2P, SNAI1, CBX6, ZNF268, ZNF248, ADNP, MEIS1, SSX5, L3MBTL1, PKNOX2, LMO2, ZNF398, RCOR2, ZNF271P, STAT2, PER2, GSC2, RNF10, STON1, ZNF571, ZNF273, HOXB2,
PAX4, RUNX1T1, ZNF557, HPCAL1, MBD2, SETBP1, KLF17, ZNF101, RARG, ZSCAN12, OLIG1, UHRF1, HOXD11, TOX3, MED23, RARB, LEF1, SRCAP, RXRA, GLIS2, FOXD4, HAND2, PPP1R13L, PHOX2A, ZNF24,
SMARCE1, SIX3, PIAS3, SUPT16H, HEY1, NFYA, PHF3, DEPDC7, HMGB3, GTF2H1, RNF103, LDB2, DMRTA1, ZNF454, SALL1, ZNF668, TCF4, TFDP3, SHOX, TCF20, PBX3, ZNF219, GSC, TIMELESS, TEAD1,
ESRRG, ISX, SMARCA1, KLHL26, NPAS2

Set: 15489324-TableS2
Study: PMID:15489324
Link: http://genesigdb.org/genesigdb/signaturedetail.jsp?signatureId=15489324-TableS2
